Organism: Homo sapiens
Source: Harmonizome dataset GAD Gene-Disease Associations
Set type: disease
Association: gene-disease associations curated from genetic association studies
Measurement: genetic association by data aggregation from genome-wide association and other genetic association studies

Genes (21):
PON1 PON2 AGTR1 VDR ADRB3 HLA-DQA1 VEGFA AGT HLA-DQB1 SLC2A1 APOE EPO FGF2 AGER NOS3 HLA-DRB1 PPARG ICAM1 MTHFR ITGA2 NPY

Set: diabetes mellitus, type 1; diabetes mellitus, type 2; diabetic retinopathy
disease cluster belonging to disease group unknown (Genetic Association Database)
